MAP2K1
Homo sapiens, Enrichr library KEA 2015

Set type: substrates of a kinase
Resource: http://amp.pharm.mssm.edu/Enrichr

Genes (19):
- PLCB1 (phospholipase C beta 1)
- RAF1 (Raf-1 proto-oncogene, serine/threonine kinase)
- HSPB8 (heat shock protein family B (small) member 8)
- PARVA (parvin alpha)
- MYOD1 (myogenic differentiation 1)
- SPIB (Spi-B transcription factor)
- CTTN (cortactin)
- CASP9 (caspase 9)
- UBTF (upstream binding transcription factor)
- MAPK1 (mitogen-activated protein kinase 1)
- SMAD2 (SMAD family member 2)
- TAL1 (TAL bHLH transcription factor 1, erythroid differentiation factor)
- RPS6KA4 (ribosomal protein S6 kinase A4)
- PPARG (peroxisome proliferator activated receptor gamma)
- KRT8 (keratin 8)
- DUSP1 (dual specificity phosphatase 1)
- GSK3B (glycogen synthase kinase 3 beta)
- MAPK3 (mitogen-activated protein kinase 3)
- MAP2K1 (mitogen-activated protein kinase kinase 1)
